Organism: Homo sapiens
Source: Gene Ontology annotations
Aspect: molecular function
Evidence codes: IDA direct assay; IEA electronic annotation

Genes annotated directly (3):
- DNMT1 (DNA methyltransferase 1): enables, IDA (occurs in heterochromatin) PMID:29053958; IEA
- SUV39H1 (SUV39H1 histone lysine methyltransferase): enables, IDA PMID:41094145; IEA
- SUV39H2 (SUV39H2 histone lysine methyltransferase): enables, IDA PMID:41094145; IEA

GO term: histone H3K14ub reader activity
A histone reader that recognizes a histone H3 ubiquitinated at lysine 14.
Identifier: GO:0140258
Synonyms: H3-K14ub reader activity
Parent terms: is a histone H3 reader activity
